Organism: Danio rerio
Source: FishEnrichr library GO Biological Process 2018
Set type: genes annotated to a Gene Ontology biological process

Genes (16):
abcc8, abcc8b, abcc9, ca15a, ca2, cdkn1ba, cdkn1bb, nherf1a, rhcgl1, scn1ba, scn1bb, si:dkey-162b23, slc12a10, slc13a1, slc5a1, slc5a2

Gene set: monovalent inorganic cation transport (GO:0015672)
